GO term: transforming growth factor beta receptor complex assembly
Species: Rattus norvegicus
Database: Gene Ontology annotations
Description: The aggregation, arrangement and bonding together of a ligand-bound type II transforming growth factor beta (TGF-beta) receptor dimer with a type I TGF-beta receptor dimer, following ligand binding, to form a heterotetrameric TGF-beta receptor complex.
Identifier: GO:0007181
Synonyms: TGF-beta receptor complex assembly; TGF-beta:type II receptor:type I receptor complex assembly; TGFbeta receptor complex assembly
Parent terms: is a protein-containing complex assembly; part of transforming growth factor beta receptor signaling pathway
Aspect: biological process
Evidence codes: IDA direct assay; IMP mutant phenotype; ISO sequence orthology

Genes annotated directly (3):
- Tgfbr3 (transforming growth factor beta receptor 3): involved in, IMP PMID:8106553
- Eid2 (EP300 interacting inhibitor of differentiation 2): involved in, ISO
- Acvr1c (activin A receptor type 1C): involved in, IDA PMID:8940033
